# phagolysosome

Organism: Sus scrofa
Source: Gene Ontology annotations
Aspect: cellular component
Evidence codes: IEA electronic annotation

A membrane-bounded intracellular vesicle formed by maturation of an early phagosome following the ingestion of particulate material by phagocytosis; during maturation, phagosomes acquire markers of late endosomes and lysosomes.

Genes annotated directly (1):
- ADAM8 (ADAM metallopeptidase domain 8): located in, IEA

Further genes annotated to more specific terms (2):
MPEG1, LAMP1

Identifier: GO:0032010
Parent terms: is a secondary lysosome; is a phagocytic vesicle
Child terms with annotated genes: phagolysosome membrane (2)
